Organism: Drosophila melanogaster
Source: FlyEnrichr library GO Molecular Function 2018
Set type: genes annotated to a Gene Ontology molecular function

Genes (9):
- Bdp1 (B double prime 1)
- Brf (Brf RNA polymerase III subunit)
- CG7099 (uncharacterized protein)
- l(2)37Cd (lethal (2) 37Cd)
- Pbp45 (PSEA-binding protein 45kD)
- Pbp49 (PSEA-binding protein 49kD)
- Pbp95 (PSEA-binding protein 95kD)
- Tbp (TATA binding protein)
- Trf (TBP-related factor)

Gene set: polymerase III regulatory region sequence-specific DNA binding (GO:0000992)
